SUMOylation of SUMOylation proteins
Homo sapiens, Harmonizome dataset Reactome Pathways 2024

Link: https://reactome.org/PathwayBrowser/#/R-HSA-4085377
Set type: pathway
Association: protein-pathway associations from curated pathways
Measurement: association by literature curation

Genes (35):
- AAAS (aladin WD repeat nucleoporin)
- NDC1 (NDC1 transmembrane nucleoporin)
- NUP107 (nucleoporin 107)
- NUP133 (nucleoporin 133)
- NUP153 (nucleoporin 153)
- NUP155 (nucleoporin 155)
- NUP160 (nucleoporin 160)
- NUP188 (nucleoporin 188)
- NUP205 (nucleoporin 205)
- NUP210 (nucleoporin 210)
- NUP214 (nucleoporin 214)
- NUP35 (nucleoporin 35)
- NUP37 (nucleoporin 37)
- NUP42 (nucleoporin 42)
- NUP43 (nucleoporin 43)
- NUP50 (nucleoporin 50)
- NUP54 (nucleoporin 54)
- NUP58 (nucleoporin 58)
- NUP62 (nucleoporin 62)
- NUP85 (nucleoporin 85)
- NUP88 (nucleoporin 88)
- NUP93 (nucleoporin 93)
- NUP98 (nucleoporin 98 and 96 precursor)
- PIAS4 (protein inhibitor of activated STAT 4)
- POM121 (POM121 transmembrane nucleoporin)
- POM121C (POM121 transmembrane nucleoporin C)
- RAE1 (ribonucleic acid export 1)
- RANBP2 (RAN binding protein 2)
- SEC13 (SEC13 homolog, nuclear pore and COPII component)
- SEH1L (SEH1 like nucleoporin)
- SUMO1 (small ubiquitin like modifier 1)
- SUMO2 (small ubiquitin like modifier 2)
- TOPORS (TOP1 binding arginine/serine rich protein, E3 ubiquitin ligase)
- TPR (translocated promoter region, nuclear basket protein)
- UBE2I (ubiquitin conjugating enzyme E2 I)
